microRNA family: miR-126-3p.2
Species: Homo sapiens
Database: TargetScan Human 7.2
Method: predicted from conserved seed matches in 3' UTRs; 8mer sites are usually the strongest, then 7mer-m8 and 7mer-A1

Predicted targets whose best site is 7mer-a1 (10):
- APMAP (adipocyte plasma membrane associated protein)
- CPEB4 (cytoplasmic polyadenylation element binding protein 4)
- DENND2B (DENN domain containing 2B)
- FBXO33 (F-box protein 33)
- GPR39 (G protein-coupled receptor 39)
- OTOF (otoferlin)
- PLXNA4 (plexin A4)
- RER1 (retention in endoplasmic reticulum sorting receptor 1)
- SMURF2 (SMAD specific E3 ubiquitin protein ligase 2)
- TEAD1 (TEA domain transcription factor 1)

Predicted targets whose best site is 7mer-m8 (10):
- CISD3 (CDGSH iron sulfur domain 3)
- KANK2 (KN motif and ankyrin repeat domains 2)
- KCNJ2 (potassium inwardly rectifying channel subfamily J member 2)
- LPP (LIM domain containing preferred translocation partner in lipoma)
- PDE4A (phosphodiesterase 4A)
- PDGFRB (platelet derived growth factor receptor beta)
- PIK3R1 (phosphoinositide-3-kinase regulatory subunit 1)
- PIK3R2 (phosphoinositide-3-kinase regulatory subunit 2)
- PLAGL2 (PLAG1 like zinc finger 2)
- TADA2B (transcriptional adaptor 2B)

Predicted targets whose best site is 8mer (14):
LRRC1 ADAMTS9 TLN2 PCNX4 RASA2 S1PR2 LGALSL AKT2 PSD3 KLF10 ANKRD44 MXD1 ADGRE5 PPP4R3A
